Organism: Candidozyma auris
Source: Gene Ontology annotations
Aspect: cellular component
Evidence codes: IEA electronic annotation

Genes annotated directly (2):
- B9J08_005213: part of, IEA
- B9J08_002876: part of, IEA

GO term: myosin I complex
A myosin complex containing a class I myosin heavy chain and associated light chains; myosin I heavy chains are single-headed, possess tails of various lengths, and do not self-associate into bipolar filaments; myosin I complexes are involved in diverse processes related to membrane traffic and cell movement.
Identifier: GO:0045160
Parent terms: is a unconventional myosin complex
